Organism: Homo sapiens
Source: miEAA, miRWalk GO mature

microRNAs (9):
hsa-miR-769-3p, hsa-miR-124-3p, hsa-miR-132-3p, hsa-miR-34a-5p, hsa-miR-155-5p, hsa-miR-330-5p, hsa-miR-1-3p, hsa-miR-26b-5p, hsa-miR-335-5p

microRNA set: GO0004859 phospholipase inhibitor activity
